Organism: Rattus norvegicus
Source: Alliance of Genome Resources disease annotations
Evidence codes: IEA electronic annotation

Associated genes (1):
- Cpt2: implicated via orthology, IEA based on CPT2 (Hsa)

Disease: carnitine palmitoyltransferase II deficiency
A lipid metabolism disorder characterized by an enzymatic defect that prevents long-chain fatty acids from being transported into the mitochondria.
Identifier: DOID:0060235
Synonyms: carnitine palmitoyl transferase 2 deficiency; carnitine palmitoyltransferase 2 deficiency; carnitine palmitoyltransferase deficiency type 2; CPT2 deficiency; CPT-II; CPT II deficiency
Parent terms: is a lipid metabolism disorder
